# negative regulation of mitophagy

Organism: Saccharomyces cerevisiae S288C
Source: Gene Ontology annotations
Aspect: biological process
Evidence codes: IMP mutant phenotype

Any process that stops, prevents or reduces the frequency, rate or extent of mitophagy.

Genes annotated directly (5):
- BRE5 (Bre5p): involved in, IMP PMID:25704822
- CTR9 (Ctr9p): involved in, IMP PMID:31525119
- PAF1 (Paf1p): involved in, IMP PMID:31525119
- PPG1 (putative serine/threonine-protein kinase PPG1): involved in, IMP (has input SGD:S000217617) PMID:33317697
- UBP3 (mRNA-binding ubiquitin-specific protease UBP3): involved in, IMP PMID:25704822

Complexes and other annotated entities (2):
- PPG1-FAR complex: involved in, IMP (has input PPG1) PMID:33317697
- UBP3-BRE5 ubiquitin hydrolase complex: involved in, IMP PMID:25704822

Identifier: GO:1901525
Synonyms: down regulation of macromitophagy; down-regulation of macromitophagy; downregulation of macromitophagy; negative regulation of macromitophagy
Parent terms: is a negative regulation of macroautophagy; is a regulation of mitophagy; is a negative regulation of autophagy of mitochondrion
Regulates: negatively regulates mitophagy
